MP_ABNORMAL_URETER_DEVELOPMENT
Mus musculus, MSigDB 2026.2.Mm, Mammalian Phenotype Ontology

any anomaly in the differentiation of the tube that conducts the urine from the renal pelvis to the bladder

Exact source: MP:0003672

Members (11):
- Dlg1 (discs large MAGUK scaffold protein 1)
- Pdgfra (platelet derived growth factor receptor, alpha polypeptide)
- Itga8 (integrin alpha 8)
- Bmp4 (bone morphogenetic protein 4)
- Tshz3 (teashirt zinc finger family member 3)
- Gata2 (GATA binding protein 2)
- Ret (ret proto-oncogene)
- Agtr2 (angiotensin II receptor, type 2)
- Fstl1 (follistatin-like 1)
- Foxc1 (forkhead box C1)
- Spry1 (sprouty RTK signaling antagonist 1)
